Gene list: PMC4677459-NIHMS65392-supplement-Dataset3.xlsx-RELA-Unnamed 2 RELA
Species: Homo sapiens
Database: Enrichr library Rummagene transcription factors
Study: PMC4677459
Set type: gene sets mined from supplementary tables of open-access papers
Resource: https://rummagene.com/

Genes (153):
ABCA1, AGT, ARHGEF2, ARHGEF39, ASS1, ATF3, BACE1, BBC3, BCL2L1, BHLHE40, BIRC5, BTG2, CA9, CACNA1H, CAPN2, CAVIN3, CBS, CCL15, CCL20, CCL23, CCN1, CCN2, CCNB1, CCR7, CCRL2,
CD55, CD59, CDC20, CDKN1A, CDKN2C, CIITA, COL7A1, CTSB, CTSL, CTSV, CXCL16, CXCR4, CYP27B1, DAGLA, DBI, DDR1, DIO2, DRAM1, DRD2, E2F1, EDN1, ELF3, EPAS1, FABP5, FABP5P3,
FAS, FCGRT, FLOT1, FOSB, FSCN1, G0S2, GADD45B, GADD45G, GDF15, GZMB, GZMH, HIF1A, HMOX1, HOXC4, HSPA1B, HSPA5, ICAM1, IER5, IFIT3, IL17C, IRF7, ISG20, ITPR1, JUN, KCNH2,
KCNN4, KIT, KITLG, KLF6, KNL1, LAMB3, LAMP3, LCN2, LGALS1, LRRC19, MAT2A, MDM2, MIA, MMP2, MT1X, MT2A, MYB, NAIP, NFE2L2, NINJ1, NOD2, NRF1, NRP1, OPTN, OXTR,
PADI1, PCK1, PCK2, PDE3A, PDE4D, PDGFA, PDGFB, PGF, PLA2G2A, PLAUR, PLD1, PLEC, PLK1, PLK2, PLK4, POU2AF1, PTGS2, PTPRZ1, RAG1, RIPOR3, RRM2, RUNX1, S100A10, SAT1, SDC4,
SGK1, SKP2, SLC2A1, SLC2A4, SLC2A5, SLC39A8, SLC6A4, SMPD1, SOD1, SPIB, SQSTM1, STAMBPL1, STC1, TFAP2A, TFF1, TIMP2, TLE1, TNFAIP2, TNFRSF10A, TNFRSF10B, TNFRSF10C, TNFRSF10D, TNFRSF12A, TNFSF10, TPBG,
TRAF1, UCHL1, WWTR1
